Organism: Homo sapiens
Source: Probes & Drugs

Targets (9):
- ELANE (elastase, neutrophil expressed): biochemical pActivity 5.9
- F10 (coagulation factor X): cellular pActivity 5.3
- F2 (coagulation factor II, thrombin): cellular pActivity 5.7
- KLK14 (kallikrein related peptidase 14): cellular pActivity 6.7
- KLK5 (kallikrein related peptidase 5): covalent; biochemical pActivity 8.5; cellular pActivity 8.5
- KLK8 (kallikrein related peptidase 8): cellular pActivity 6.6
- KLKB1 (kallikrein B1): cellular pActivity 6.7
- PLAU (plasminogen activator, urokinase): cellular pActivity 4.1
- ST14 (ST14 transmembrane serine protease matriptase): biochemical pActivity 4.8

Compound: PD170542
